Organism: Xenopus laevis
Source: Gene Ontology annotations
Aspect: molecular function
Evidence codes: IEA electronic annotation

Genes annotated directly (2):
- fshr.S: enables, IEA
- fshr.L: enables, IEA

GO term: follicle-stimulating hormone receptor activity
Combining with follicle-stimulating hormone to initiate a change in cell activity.
Identifier: GO:0004963
Synonyms: follicle stimulating hormone receptor activity; FSH receptor activity
Parent terms: is a protein-hormone receptor activity
